# HIV-1 viral setpoint

Organism: Homo sapiens
Source: Harmonizome dataset GWAS Catalog SNP-Phenotype Associations
Set type: phenotype
Association: gene-phenotype associations by manual GWAS curation
Measurement: genetic association by data aggregation from genome-wide association and other genetic association studies

Genes (11):
MCM8, EPHA5, H3C2, AOAH, EVI5L, GPC5, CMTM8, ZFP90, ZNF385D, GALNT14, SORBS3

Link: https://www.ebi.ac.uk/gwas/search?query=HIV-1 viral setpoint
